Organism: Rattus norvegicus
Source: Gene Ontology annotations
Aspect: biological process
Evidence codes: ISO sequence orthology

Genes annotated directly (1):
- Foxf2 (forkhead box F2): involved in, ISO

Further genes annotated to more specific terms (38):
Birc2, Birc3, Cep63, Cul3, Ddx3x, Dysf, Fbxo4, Gabarap, Gps2, Hamp, Ip6k2, Kctd10, Marchf7, Mir138-1, Mir138-2, Nmi, Nod2, Parp10, Plaa, Ppia, Ppial4d, Prkn, Ptpn22, Ripk2, Rnf40,
Sash1, Skp2, Spsb4, Stk33, Tcf25, Trim44, Ttc36, Ube2d1, Ube2n, Ube2v1, Ube2v1l1, Ube2v2, Xiap

GO term: regulation of protein polyubiquitination
Any process that modulates the frequency, rate or extent of protein polyubiquitination.
Identifier: GO:1902914
Synonyms: regulation of protein polyubiquitinylation; regulation of protein polyubiquitylation
Parent terms: is a regulation of protein ubiquitination
Regulates: regulates protein polyubiquitination
Child terms with annotated genes: regulation of protein K48-linked ubiquitination (8); regulation of protein K63-linked ubiquitination (18); regulation of protein linear polyubiquitination (2); negative regulation of protein polyubiquitination (12); positive regulation of protein polyubiquitination (24)
